GO term: negative regulation of cell adhesion involved in substrate-bound cell migration
Species: Mus musculus
Database: Gene Ontology annotations
Description: The disassembly of adhesions at the front and rear of a migrating cell. At the leading edge, adhesion disassembly accompanies the formation of new protrusions; at the cell rear, it promotes tail retraction.
Identifier: GO:0006933
Synonyms: substrate-bound cell migration, cell release from substrate
Parent terms: is a negative regulation of cell adhesion; part of substrate-dependent cell migration
Aspect: biological process
Evidence codes: IDA direct assay; IEA electronic annotation; IMP mutant phenotype; ISO sequence orthology

Genes annotated directly (4):
- Atp5f1b (ATP synthase F1 subunit beta): acts upstream of or within, IMP PMID:17612527
- Itgb1bp1 (integrin beta 1 binding protein 1): involved in, IDA PMID:18227284
- Ptprc (protein tyrosine phosphatase receptor type C): involved in, IEA; ISO
- Snai2 (snail family zinc finger 2): acts upstream of or within, IMP PMID:18663143
